Organism: Mus musculus
Source: Alliance of Genome Resources disease annotations
Evidence codes: IEA electronic annotation

Associated genes (1):
- 4930447C04Rik (RIKEN cDNA 4930447C04 gene): implicated via orthology, IEA based on C14orf39 (Hsa)

Disease: primary ovarian insufficiency 18
A primary ovarian insufficiency characterized by irregular menstrual cycles and cessation of menstruation in the third decade of life that has material basis in homozygous or compound heterozygous mutation in C14orf39 on chromosome 14q23.1.
Identifier: DOID:0112269
Synonyms: POF18; premature ovarian failure 18
Parent terms: is a autosomal recessive disease; is a primary ovarian insufficiency
